Pathway: lactic acidosis pathway
Species: Rattus norvegicus
Database: Rat Genome Database Pathway Ontology annotations
Description: An acidosis caused by alteration in lactic acid metabolism.
Identifier: PW:0002548
Parent terms: is a acidosis pathway
Evidence codes: ISO sequence orthology

Genes annotated directly: ISO from SMPDB (5):
Gpt, Pc, Aars1, Aars2, Agxt
